Organism: Drosophila melanogaster
Source: Gene Ontology annotations
Aspect: cellular component
Evidence codes: IBA biological aspect of ancestor

Genes annotated directly (1):
- ZnT86D (Zinc transporter 86D): is active in, IBA

GO term: Golgi cis cisterna membrane
The lipid bilayer surrounding any of the thin, flattened compartments that form the cis portion of the Golgi complex.
Identifier: GO:1990674
Synonyms: cis-Golgi cisterna membrane; Golgi apparatus cis cisterna membrane
Parent terms: is a Golgi cisterna membrane; part of Golgi cis cisterna
